arteriovenous
Homo sapiens, Harmonizome dataset GeneRIF Biological Term Annotations

Set type: biological term
Association: gene-biological term associations from literature-supported statements describing functions of genes
Measurement: association by literature curation

Genes (65):
LTBP2, ACVRL1, VEGFA, STAT1, SERPINE1, PTX3, PTEN, F5, TIMP2, KDR, PROCR, EDN1, IGF1, MMP3, IL1A, COL3A1, ENG, PDGFRB, ANGPTL4, CELA3B, F2, HSPG2, TIMP4, THBS1, IL6,
NOTCH4, ITGAV, PDGFA, NGB, IL1RN, NR2F2, PDGFB, PTPN14, MMP14, IL1B, CRP, MMP2, TNF, SLC2A1, IGF1R, MMP1, EFNB2, MIF, ITGB5, NOTCH1, HMOX1, WT1, EPHB4, IL17A, ITGB8,
MMP9, STAT3, EDNRB, MIR210, COL1A1, ITGB1, ITGB3, MGP, APOE, TGFB1, EPHB2, TGFBR2, ETS1, HEY2, BDNF
